# SETBP1 (SET binding protein 1)

Organism: Homo sapiens
Source: ChEA3 tissue library, brain
Content: genes co-expressed with the factor in samples of this tissue

Co-expressed genes (300):
NFIA FOXG1 BCL11A TUBA1A PHIP TCF4 NFIB ALPK1 SYNE2 TIGD1 CREB5 CEP170 BCL11B KAT6B TET2 MPPED2 NEUROD6 NREP DPYSL2 POGZ RFX3 ZNF292 FSIP2 HTN1 STMN1
AGO3 ST8SIA2 NSD3 ASTN2 TTC3 PGAP1 NEUROG2 ZNF532 FNBP1L KLF12 EPHA5 LCOR XPR1 KIAA1549 MEIS2 SOX9 ZNF471 CHD9 FAT4 RPAP2 ZBTB10 H3-3B FAM241A KAT6A RP11-386I23.1
ZNF528 KMT2C MASP1 RP11-484L7.2 ADD2 DCC DDX5 TP53BP1 SPEN FRK CTD-2554C21.2 MAP1B ERVW-1 KDM5B MIR9-1HG ZNF117 ROBO2 LRP8 ORC4 PPIP5K2 JAKMIP2 CEP95 MN1 NXNL2 MIPOL1
TUBB FEZF2 GADL1 RUNX1T1 ARID1A SLC22A25 LDHAL6CP ZSCAN30 RP11-109L13.5 SFT2D2 USP3 RP11-749H20.3 TMEM182 GRIP1 AKAP13 AKR1B15 INO80D NOPCHAP1 RP1-76C18.1 TOP2B THSD7A CRMP1 ZNF638 TUT4 PLCE1
ARID1B KIDINS220 POTEC AL023806.1 ITGB8 TOB1 CFAP69 KMT2A SOX5 BNIP3L SETD2 ARHGAP15 BLOC1S6 ZC3H11D GSE1 ANKRD36C MLLT10 ZNF451 BAZ2B CNTRL PCDHA4 MID1 TEX35 GSTA4 RDH16
SLC44A5 AC008072.1 CCND2 EPPIN ZNF445 CLN5 SOX4 CCSER1 THUMPD1 CBX5 SSBP2 PARP15 MAGI1 RP11-536C10.3 INTU EIF4EP1 SNCAIP DELEC1 CSPG4P12 SLCO5A1 NR2E1 CHD7 PUS7L REXO1L1P TET3
XAF1 TIA1 LIPG BACH2 KLRD1 IRF2BP2 BICD1 RIMKLB TNRC6B RBM5 GABPB2 SEPTIN11 ZNF300 NKAIN3 APCS RP11-153M7.3 AP002962.1 JMJD1C HMGCS1 PATE4 KLF7 KMT2E SLC5A1 LRP6 SALL1
KLHL28 BMS1P1 ARRDC3 PBRM1 SREK1 SF3B1 WDPCP PUM2 MYOM3 FZD3 NIPBL LINC02898 SRSF3 KANSL1 RP11-1023L17.1 HDAC9 FCRL5 DYNAP KIF21B TPH2 IPO9 PRR14L SHPRH SRSF10 RP11-124L9.2
KYNU NUDT3 MORC4 YLPM1 EFNB2 PPP6R3 ZNF704 ZFPM2 ACVR2A PNISR ATP9B ASXL3 ANKRD20A19P DCHS1 TMEM212 RSPRY1 GALR1 ZNF827 CRB1 VPS13B NYAP2 DLG5 VCAN FCRL1 MTPAP
AGO4 SLC4A8 SLFN12L TBL1XR1 DAB1 ZPBP2 REV3L CCDC14 TRIM24 ZNF609 EYS RASEF CYSLTR1 PCM1 SLC14A2 FYB2 RP11-673C5.1 ACSM2A SRGAP2C EFCAB3 CLASP1 DCAF7 OPHN1 THOC2 C4BPB
ANKLE1 CASP2 MED17 DCX FAM228B FARP1 DACH1 TRAPPC3L FER NPAS3 AGO1 CCDC125 PTPRG ZEB2 B4GALNT2 SKINT1L CHP2 ZNF286B SCART1 UBN2 SRGAP1 RP11-526A4.1 OGA TECRL CKAP5
ZNF462 FDFT1 DNM1P51 EIF4G2 PTPRZ1 XRRA1 SLC35F1 ZNF736 ROBO1 KCNH7 ZC3H12C KIAA2012 CYP3A5 APOL4 NEDD4L INSL6 ZC3H11A AGO2 SMC3 ETNK1 ZDHHC15 SPTLC3 MLLT11 MARCKS ALMS1
